Organism: Homo sapiens
Source: ChEA3 tissue library, breast
Content: genes co-expressed with the factor in samples of this tissue

Co-expressed genes (300):
EP300, SPEN, AKAP13, HIVEP1, MTRNR2L6, INO80D, SCAF4, CREBBP, ATF7IP, KMT2E, MARF1, KANSL1, SSH2, NCOA1, UBN2, PRRC2C, SMARCA2, USF3, RREB1, JMJD1C, MTRNR2L8, ARID1B, GATAD2B, ATF7, NIPBL,
NUP214, ASH1L, TULP4, RESF1, KMT2A, ATXN7L1, NFAT5, RBM33, PHF21A, SRCAP, RASSF2, BRD10, LATS1, PHF12, MRTFB, KDM6A, IL10RA, IKZF1, KMT2D, HSPA8P14, SETD2, REL, ITSN2, NCOA6, ANKRD17,
VPS13D, ACTG1P21, PHACTR4, CHD2, WNK1, SRRM1, NPIPB4, CYLD, MYSM1, RP11-416L21.2, ATP5F1BP1, RP11-1113L8.6, DOCK8, AFF1, AUTS2, YLPM1, ETV6, ZEB2, SMG1, ZNF264, ARID1A, ZNF609, RP11-274B21.1, N4BP1, BICRAL,
DDI2, ZNF292, AAK1, LCP1, PTPRC, SNRK, TNRC6C, CNOT4, TAB2, FNBP1, RP11-95J11.1, RPL29P24, TUT7, RP11-759L5.2, DDX17, DOCK2, HERC1, PHC3, RP11-254B13.4, LPP, LCP2, ZNF571, RP1-283E3.4, CFLAR, PELI1,
RPL10L, PRDM1, KAT6A, RP11-274B21.2, PARP8, CCSER2, MPEG1, LRRC37A2, FOXJ2, CYTIP, STK17B, THEMIS2, HSPE1P28, SPDYE2, NCKAP1L, LRRC4, PPP1R12B, FLT1P1, MTF1, MTCL2, RNF38, SLC25A44, MAML2, BMPR2, SFT2D2,
PDE7A, CREBRF, MTRNR2L10, SPDYE16, XRN1, KDM6B, MED12, RP11-352B15.5, TNRC6B, PNRC1, TCF7L2, RP11-392O18.2, MSL2, PCDHGC4, RGPD6, NOL4L, FAM117B, KLF3, OCLM, RCAN3, MPV17L, TAGAP, SUSD6, WDR7, HIVEP2,
CD53, GPATCH8, AGO4, PLXNC1, UBR4, NPM1P8, ERC1, MBD5, CTSS, UTRN, SRRM2, KMT2C, PLEKHG1, MYO1G, DOCK10, CLMN, LYST, EFCAB14, RNF111, CLIP1, JMY, GAPDHP63, CASP2, SETD5, PHF8,
ADA2, PRR14L, ZNF621, PIAS1, PHLPP1, SFMBT2, CLEC2D, RERE, LRRK2, CYBB, N4BP2L2, SYNE2, WASF4P, RP11-343H5.4, ZC3H6, TCF4, LRRC37B, CCNI, ZNF746, FOXO3, SPDYE1, NFATC3, ZNF318, CNTRL, SPATA6,
SLA, AC090960.1, ARHGEF6, NF1, KRT18P57, ACTBP11, ANKRD12, RP11-571F15.2, DYRK1A, IRAK3, CLEC4D, ANKHD1, LAPTM5, AP000662.9, KIAA1217, RP11-123C21.1, RP11-247I13.6, RP11-848G14.5, ZNF407, MLLT10, R3HDM2, MEF2A, ZFP36L1, HECTD4, RP11-1023L17.1,
EIF4E3, CXCR4, WSB1, PER2, KIF1B, ZNF529, SASH3, SPDYE5, ZMIZ1, ADGRE2, SMARCC1, EVI2B, ITPKB, MXD1, NME8, ATXN2, ZNF93, MYO1F, GCC2, NHSL2, SOS1, GNG2, HELZ, PBX1, RP11-157L3.6,
IL1R2, SAMSN1, KB-1205A7.1, BAZ2B, MTMR10, MACF1, CTD-2339M3.1, MAP3K2, NHSL1, RFFL, AGO3, TNF, CD48, SNX20, MEF2D, SLC2A3P1, FBXL20, ARHGAP17, RP11-927P21.12, AC002400.1, POGZ, CREB3L2, EIF4ENIF1, HTR2B, SETBP1,
CPEB4, CYSLTR2, SHANK2, ZNF142, UBAP2, GRK3, AKNA, KDM5A, IRF8, SELL, RNPC3, EPC1, CEP295NL, GAB1, GPR65, ZNF91, TCF20, SYNRG, GAS7, RP4-803A2.1, ZNF652, LAT2, DENND4A, ARHGEF3, PFN1P10

Transcription factor: PRDM2 (PR/SET domain 2)
